MLX (MAX dimerization protein MLX)
Homo sapiens, ChEA3 tissue library, brain

Content: genes co-expressed with the factor in samples of this tissue

Co-expressed genes (300):
TYMS, RAN, GDF5, TOMM5, SLC25A5, RANBP1, NAP1L6P, HINT1, PCNA, RPS26, LRRC75A, DCTPP1, TMEM258, FAM149B1, GINS2, EIF5AL1, DUT, CDT1, RPL35A, NDUFA6, FBL, RPS2, PSMA7, ZNF90, GATC,
RPL12P38, TSKU, SNRPF, ANAPC11, RPS3, RPSA, GMNN, NDUFC2-KCTD14, RPS6, ANP32B, TMA7, ATP5MG, NACA4P, NOP10, SNRPD1, RPL36, TXN, RBM3, CTB-63M22.1, RP11-691N7.6, PA2G4, PRICKLE4, RP11-470B22.1, ATG4AP1, RP4-785J1.1,
RPL22L1, HAUS1, RP11-291C6.1, RACK1, PSMA6P3, HIGD1AP15, CCDC34P1, KRTAP4-2, VN1R74P, RP11-192B18.1, DEFB103A, HSPE1P24, RP11-647P12.2, AC126407.1, SNRPGP7, PRAMEF30P, NAMPTP3, SRSF7, TAF9P1, TAF9P2, RP11-864G5.8, RP1-197J16.2, RPL14, CTC-360J11.7, RARRES2P8,
LCN1P2, KIR2DS5, APOOP1, AC024361.1, HSPE1P23, GNG5P1, RP11-433B3.1, RPL22P5, RP11-61D1.2, SEPTIN14P1, RP11-43A1.1, RPL35AP4, RP11-586D5.3, DEFB107A, RP11-289E15.1, RP11-450H5.4, RP5-901A4.5, DNAJC19P3, FAM8A5P, RP11-428G5.6, CHCHD2P3, CTD-2200P10.3, RP3-378P9.1, RP11-468N14.4, ABC8-43014700C16.1,
KRTAP2-4, RP11-247C2.1, CTB-83J4.3, RP11-529J17.5, SNURFL, ZNF970P, RP11-313I2.8, RP11-468N14.1, RP11-72J9.1, TRAJ43, TBC1D3P7, B4GALNT2P1, IGKV2D-19, REXO1L4P, RP4-655L22.5, RP11-109F19.1, CT47A10, CT47A2, CT47A3, CT47A4, CT47A5, CT47A8, CT47A9, TRAPPC2P8, RP11-408E5.4,
AB019438.66, RP13-77O11.11, RP11-567B20.1, GPM6BP1, GPM6BP2, RP11-275O4.4, ZNF736P2Y, RP11-790I12.4, AC127391.3, RP11-626K17.2, TRAPPC2P5, TRAPPC2P7, RFPL4AP7, PIEZO1P1, RP11-42I10.3, AF196972.10, RP11-373D7.1, RP11-408E5.8, CT476828.1, CT476828.10, CT476828.12, CT476828.13, CT476828.14, CT476828.16, CT476828.17,
CT476828.18, CT476828.19, CT476828.2, CT476828.23, CT476828.24, CT476828.25, CT476828.3, CT476828.4, CT476828.6, CT476828.9, CTD-2526L21.2, RP11-429G17.2, IGLV3-17, RP11-114H7.3, XXBAC-BPG118E17.10, MGAT2P1, GS1-466O4.2, RP11-726G23.10, IGHVII-78-1, RP5-1021I20.7, CHEK2P5, ELOCP30, RP11-80N2.2, RP11-485B17.5, TUBB4BP1,
RP11-564H18.1, ELOCP13, CTD-3216D2.4, NTF6B, ELOCP12, ELOCP6, IGHJ1P, IGLV3-30, AC005042.1, AC006499.9, AC008622.1, AC010518.2, AC011380.1, AC012363.1, AC016734.1, AC022210.1, AC026449.1, AC055866.1, AC063956.1, AC063956.2, AC069499.1, AC073130.2, AC098784.1, AC104581.1, AC105009.1,
AL135842.1, AL138751.1, AL158839.1, AL162426.1, AL356135.1, AP001888.1, CH17-184J24.5, CR759815.1, CR847794.1, CT476828.15, CT476828.7, CT476828.8, GU182339.12, GU182339.6, GU182343.5, GU182347.12, GU182352.6, GU182354.3, GU182354.5, GU182358.3, IGHD1-1, IGHD1-14, IGHD1-20, IGHD1-26, IGHD1-7,
IGHD1OR15-1A, IGHD1OR15-1B, IGHD2-15, IGHD2-2, IGHD2-21, IGHD2-8, IGHD3-16, IGHD3-22, IGHD3-3, IGHD3-9, IGHD4-11, IGHD4-17, IGHD4-23, IGHD4-4, IGHD4OR15-4A, IGHD4OR15-4B, IGHD5-12, IGHD5-18, IGHD5-24, IGHD5-5, IGHD5OR15-5A, IGHD5OR15-5B, IGHD6-13, IGHD6-19, IGHD6-25,
IGHD6-6, IGHD7-27, IGHVIII-22-2, MICG, NMTRS-TGA3-1, RP1-66C13.2, RP11-145M9.2, RP11-157B13.10, RP11-324E6.8, RP11-467N20.8, RP4-655C5.7, RP6-166C19.18, RP6-166C19.23, TEX28P1, TEX28P2, TRBD1, TRDD1, TRDD2, TRDD3, USP9YP24, VN1R105P, WI2-1043J20.1, XXBAC-BCX105G6.11, ZNF736P12Y, IGHD2OR15-2A,
IGHD2OR15-2B, GU182353.5, GU182355.5, CH17-184J24.3, CH17-184J24.4, CH17-220P3.1, CH17-220P3.2, CH17-220P3.3, RP11-1437A8.2, GU182360.3, RP11-395E19.5, KRT18P53, AC005794.1, RP13-324D24.1, TRAPPC2P4, RP11-344N17.2, TSPY16P, TSPY18P, TSPY19P, RP11-163I18.2, PHKG1P4, TSPY21P, KRTAP9-10P, RP11-1033H12.3, RP11-586K12.7
